Organism: Danio rerio
Source: Gene Ontology annotations
Aspect: biological process
Evidence codes: IBA biological aspect of ancestor; IEA electronic annotation

Genes annotated directly (1):
- asns (asparagine synthetase): involved in, IEA; IBA

GO term: L-asparagine biosynthetic process
The chemical reactions and pathways resulting in the formation of asparagine, (2S)-2-amino-3-carbamoylpropanoic acid.
Identifier: GO:0070981
Synonyms: L-asparagine anabolism; L-asparagine biosynthesis; L-asparagine formation; L-asparagine synthesis
Parent terms: is a aspartate family amino acid biosynthetic process
